Organism: Mus musculus
Source: Gene Ontology annotations
Aspect: biological process
Evidence codes: IGI genetic interaction; IMP mutant phenotype; ISO sequence orthology; ISS sequence or structural similarity

Genes annotated directly (7):
- Kat2b (K(lysine) acetyltransferase 2B): acts upstream of or within, IGI with Crtc2 (occurs in hepatocyte; has input G6pc1; has input Pck1) PMID:24051374 | involved in, IMP PMID:19773423; ISO
- Ep300 (E1A binding protein p300): involved in, ISO
- Kat2a (K(lysine) acetyltransferase 2A): involved in, ISO
- Por (cytochrome p450 oxidoreductase): involved in, ISO
- Smc5 (structural maintenance of chromosomes 5): acts upstream of or within, IMP (occurs in embryonic stem cell; has input PR:000050231) PMID:26919979
- Kat7 (K(lysine) acetyltransferase 7): involved in, ISS; ISO
- Bag6 (BCL2-associated athanogene 6): involved in, ISS; ISO

Further genes annotated to more specific terms (10):
- Nat8f2 (N-acetyltransferase 8 (GCN5-related) family member 2)
- Kif3a (kinesin family member 3A)
- Nat8f1 (N-acetyltransferase 8 (GCN5-related) family member 1)
- Smo (smoothened, frizzled class receptor)
- Nat8f4 (N-acetyltransferase 8 (GCN5-related) family member 4)
- Shh (sonic hedgehog signaling molecule)
- Nat8 (N-acetyltransferase 8 (GCN5-related))
- Atat1 (alpha tubulin acetyltransferase 1)
- Slc39a13 (solute carrier family 39 (metal ion transporter), member 13)
- Nat8f5 (N-acetyltransferase 8 (GCN5-related) family member 5)

GO term: internal peptidyl-lysine acetylation
The addition of an acetyl group to a non-terminal lysine residue in a protein.
Identifier: GO:0018393
Parent terms: is a internal protein amino acid acetylation; is a peptidyl-lysine acetylation
Child terms with annotated genes: peptidyl-lysine N6-acetylation (5); alpha-tubulin acetylation (6)
